GO term: nonfunctional rRNA decay
Species: Xenopus laevis
Database: Gene Ontology annotations
Description: An rRNA catabolic process that results in the targeted detection and degradation of aberrant rRNAs contained within translationally defective ribosomes, thereby acting as a quality-control system.
Identifier: GO:0070651
Parent terms: is a rRNA catabolic process
Aspect: biological process
Evidence codes: ISS sequence or structural similarity

Genes annotated directly (1):
- rnf10.S (ring finger protein 10 S homeolog): acts upstream of or within, ISS
